Organism: Homo sapiens
Source: miEAA, GO Annotations indirect mature

microRNAs (13):
hsa-miR-15a-5p, hsa-miR-15b-5p, hsa-miR-16-5p, hsa-miR-195-5p, hsa-miR-3187-3p, hsa-miR-3926, hsa-miR-424-5p, hsa-miR-4435, hsa-miR-4701-5p, hsa-miR-497-5p, hsa-miR-548s, hsa-miR-588, hsa-miR-6838-5p

microRNA set: nucleic acid transmembrane transporter activity (GO:0051032)
